# Positive Regulation of Cilium Assembly (GO:0045724)

Organism: Homo sapiens
Source: Enrichr library GO Biological Process 2026
Set type: genes annotated to a Gene Ontology biological process
Resource: http://www.geneontology.org/

Genes (26):
ARHGAP35, BBS4, CCDC88A, CCP110, CEP120, CEP135, CROCC, ENTR1, FUZ, GSK3B, HAP1, HTT, IFT20, IFT88, KCTD17, MARK4, PPP1R35, RAB11FIP3, RABL3, SAXO1, SEPTIN7, SEPTIN9, TAPT1, TMEM216, WRAP73,
ZMYND10
